dabigatran etexilate
Homo sapiens, DrugCentral

Targets (13):
- F10 (coagulation factor X): pKi 5.42; enzyme
- F2 (coagulation factor II, thrombin): inhibitor; mechanism of action; pKi 8.35; enzyme
- HPN (hepsin): pKi 6.08; enzyme
- NQO2 (N-ribosyldihydronicotinamide:quinone dehydrogenase 2): pIC50 4.96; enzyme
- PLAT (plasminogen activator, tissue type): pKi 4.34; enzyme
- PLG (plasminogen): pKi 5.77; enzyme
- PROC (protein C, inactivator of coagulation factors Va and VIIIa): pKi 4.68; enzyme
- PRSS1 (serine protease 1): pKi 7.3; enzyme
- PRSS2 (serine protease 2): pKi 7.3; enzyme
- PRSS3 (serine protease 3): pKi 7.3; enzyme
- SLC22A2 (solute carrier family 22 member 2): pIC50 5.33; transporter
- SLC47A1 (solute carrier family 47 member 1): pIC50 5.09; transporter
- SLC47A2 (solute carrier family 47 member 2): pIC50 4.6; transporter
